# sex differentiation

Organism: Gallus gallus
Source: Gene Ontology annotations
Aspect: biological process
Evidence codes: IBA biological aspect of ancestor; IEA electronic annotation

The establishment of the sex of an organism by physical differentiation.

Genes annotated directly (1):
- AMH (anti-Mullerian hormone): involved in, IEA

Genes annotated directly: involved in, IBA (4):
DMRT1, DMRT2, DMRTA2, DMRTB1

Further genes annotated to more specific terms (61):
A0A8V1A4K2, ADAM20, ADAM20L, ADAM32, ADAM32L1, ADAM32L2, ADGRG1, AMBRA1, AR, C18orf63, CBX2, CEBPB, CHD7, CYP19A1, EIF2B2, EIF2B4, EIF2B5, FGF8, FGF9, FSHB, FSHR, FZD4, GATA3, GATA4, GATA6,
HINTLA10, HYAL3, INHBA, IRX5, KIT, LEP, LHCGR, LHFPL2, LHX1, LRP2, LRRC6, MAMLD1, MIR455, NKX3-1, NPPC, NPR2, NR2F2, NR5A1, NRIP1, NUP107, PKD1, QSOX2, RARA, SALL1, SIX5,
SLIT2, SLIT3, SOX9, SRD5A2, STRA6, TBX3, TCF21, TFAP2C, TGFB1, TGFB2, WT1

Identifier: GO:0007548
Parent terms: is a developmental process involved in reproduction
Child terms with annotated genes: development of primary sexual characteristics (56); female sex differentiation (30); male sex differentiation (35); genitalia development (7)
